# head (part 2 of 3)

Organism: Homo sapiens
Source: TISSUES (Jensen lab), knowledge channel; confidence from 1 to 5
Aspect: BrendaTissueOBO

The upper or anterior division of the animal body that contains the brain, the chief sense organs, and the mouth.

Genes annotated directly: confidence 4, UniProtKB-RC, continued:
GRB2, GRB7, GREB1, GREB1L, GREM2, GRHL1, GRHL3, GRIA1, GRIA2, GRIA3, GRIA4, GRID1, GRID2, GRID2IP, GRIK1, GRIK2, GRIK3, GRIK4, GRIK5, GRIN1, GRIN2A, GRIN2B, GRIN2C, GRIN2D, GRIN3A,
GRIP1, GRIPAP1, GRK1, GRK3, GRK4, GRK7, GRM2, GRM3, GRM4, GRM5, GRM7, GRM8, GRN, GRPEL1, GRPEL2, GRPR, GRTP1, GRWD1, GSAP, GSDMA, GSDMD, GSDME, GSG1, GSG1L, GSK3A,
GSK3B, GSKIP, GSN, GSPT2, GSS, GSTA1, GSTA4, GSTK1, GSTM2, GSTM3, GSTM4, GSTM5, GSTO1, GSTO2, GSTP1, GSTT2, GSTT2B, GSX2, GTF2A1L, GTF2B, GTF2F1, GTF2F2, GTF2H1, GTF2H2, GTF2H3,
GTF2IRD2, GTF2IRD2B, GTF3A, GTF3C1, GTF3C2, GTF3C3, GTF3C4, GTF3C5, GTF3C6, GTPBP1, GTPBP10, GTPBP3, GTPBP8, GTSE1, GTSF1L, GUCA1A, GUCA1C, GUCY1A1, GUCY1B1, GUCY2D, GUCY2F, GUF1, GUK1, GZF1, H0Y2Z6_HUMAN,
H0YGG7_HUMAN, H0YN99_HUMAN, H0YNI0_HUMAN, H1-0, H1-3, H1-8, H2AC18, H2AC25, H2AJ, H2AZ1, H2AZ2, H2BC11, H2BC14, H2BC15, H2BC18, H2BC26, H2BC9, H3-3A, H3-3B, H3BMM0_HUMAN, H3BPX4_HUMAN, H3BQ75_HUMAN, H3C1, H3C10, H3C11,
H3C12, H3C2, H3C3, H3C4, H3C6, H3C7, H3C8, H4C1, H4C11, H4C12, H4C13, H4C14, H4C15, H4C16, H4C2, H4C3, H4C4, H4C5, H4C6, H4C8, H4C9, H6PD, HAAO, HACD2, HACD3,
HACD4, HACE1, HACL2, HADHA, HADHB, HAGH, HAGHL, HAND1, HAP1, HAPLN2, HARS1, HARS2, HAS1, HAS2, HAS3, HAT1, HAUS2, HAUS3, HAUS4, HAUS5, HAUS6, HAUS7, HAUS8, HAX1, HBA1,
HBA2, HBEGF, HBG1, HBG2, HBP1, HBS1L, HCCS, HCFC1, HCFC1R1, HCFC2, HCK, HCN1, HCN2, HCN3, HCN4, HCRTR1, HDAC10, HDAC2, HDAC4, HDAC5, HDAC6, HDAC9, HDDC2, HDGF, HDHD2,
HDX, HEATR5B, HEATR9, HEBP1, HEBP2, HECTD1, HECTD2, HECTD3, HECTD4, HECW1, HECW2, HEG1, HELLS, HELZ2, HEMGN, HENMT1, HEPACAM, HEPH, HEPN1, HERC3, HERC4, HERC5, HERC6, HERPUD1, HES2,
HEXA, HEXIM2, HEY1, HGF, HGS, HHAT, HHATL, HHIP, HHIPL1, HIBCH, HIC2, HID1, HIF1AN, HIF3A, HIGD1A, HIGD2B, HIKESHI, HILPDA, HINFP, HINT3, HIP1R, HIPK1, HIPK2, HIRA, HIVEP2,
HIVEP3, HK1, HKDC1, HLA-B, HLA-DRB1, HLA-G, HLCS, HLF, HLX, HM13, HMBOX1, HMCES, HMG20B, HMGB1, HMGB2, HMGB3, HMGCL, HMGCLL1, HMGCR, HMGCS2, HMGN1, HMGN3, HMGN4, HMGN5, HMGXB3,
HMX1, HNMT, HNRNPA0, HNRNPA1, HNRNPA1L2, HNRNPA2B1, HNRNPA3, HNRNPC, HNRNPDL, HNRNPH1, HNRNPH2, HNRNPH3, HNRNPK, HNRNPL, HNRNPLL, HNRNPM, HNRNPR, HNRNPU, HNRNPUL1, HOGA1, HOMER1, HOMER2, HOMER3, HOMEZ, HOOK3,
HOPX, HOXA10, HOXC13, HOXC8, HOXC9, HOXD1, HOXD3, HP, HP1BP3, HPCA, HPCAL1, HPCAL4, HPF1, HPGDS, HPRT1, HPS3, HPS4, HPS5, HR, HRAS, HRH1, HRH2, HRH3, HS1BP3, HS2ST1,
HS3ST1, HS3ST2, HS3ST3A1, HS3ST4, HS3ST5, HS6ST1, HS6ST2, HS6ST3, HSBP1, HSCB, HSD11B1, HSD11B1L, HSD17B1, HSD17B10, HSD17B11, HSD17B12, HSD17B14, HSD17B3, HSD17B4, HSD3B2, HSDL1, HSDL2, HSF2, HSP90AA1, HSP90AB1,
HSPA12A, HSPA12B, HSPA13, HSPA2, HSPA4, HSPA5, HSPA8, HSPA9, HSPB1, HSPB7, HSPB8, HSPB9, HSPBAP1, HSPBP1, HSPD1, HSPE1, HTATSF1, HTN1, HTN3, HTR1A, HTR1D, HTR1E, HTR1F, HTR2A, HTR2B,
HTR2C, HTR3A, HTR3B, HTR4, HTR5A, HTR6, HTR7, HTRA2, HTRA3, HTT, HUWE1, HVCN1, HYAL2, HYAL4, HYCC1, HYCC2, HYDIN, HYI, HYKK, HYLS1, HYOU1, I3L0E3_HUMAN, I3L0M8_HUMAN, IAH1, IARS2,
IBTK, ICA1, ICAM2, ICAM5, ICE1, ICE2, ICMT, ICOSLG, ID2, ID3, IDH1, IDH2, IDH3A, IDH3G, IER2, IER3IP1, IFFO1, IFI16, IFI44, IFI6, IFIT5, IFITM1, IFITM10, IFITM3, IFNA1,
IFNA13, IFNA4, IFNA5, IFNA7, IFNAR1, IFNGR1, IFRD1, IFRD2, IFT122, IFT140, IFT172, IFT22, IFT27, IFT38, IFT46, IFT56, IFT70B, IFT80, IGDCC3, IGDCC4, IGF1, IGF1R, IGF2, IGF2BP3, IGFBP2,
IGFBP5, IGFBP7, IGFLR1, IGHMBP2, IGSF1, IGSF11, IGSF21, IGSF3, IGSF9, IGSF9B, IKZF4, IL10RB, IL11RA, IL12B, IL12RB2, IL13RA1, IL13RA2, IL15, IL15RA, IL16, IL17D, IL18RAP, IL1R1, IL1RAP, IL1RAPL1,
IL1RAPL2, IL20RA, IL20RB, IL32, IL33, IL34, IL3RA, ILDR1, ILF3, ILK, IMMP1L, IMMP2L, IMMT, IMP3, IMP4, IMPA1, IMPACT, IMPDH1, IMPG1, INA, INF2, ING1, ING2, ING4, ING5,
INHA, INHBA, INHBB, INHBC, INO80, INO80C, INO80Cp, INO80D, INPP4A, INPP4B, INPP5A, INPP5E, INPP5F, INPP5J, INPP5K, INPPL1, INSIG2, INSL3, INSL5, INSM2, INSR, INTS1, INTS11, INTS12, INTS13,
INTS2, INTS3, INTS4, INTS5, INTS6, INTS7, INTS8, INTS9, INTU, IP6K1, IP6K2, IP6K3, IPCEF1, IPMK, IPO13, IPO4, IPO9, IQCE, IQCN, IQSEC1, IQSEC2, IQSEC3, IRAG1, IRAG2, IRAK1BP1,
IRAK4, IREB2, IRF2BP1, IRF2BPL, IRF3, IRF6, IRF8, IRGC, IRGQ, IRS1, IRX1, IRX2-DT, IRX6, ISCA1, ISCA2, ISCU, ISG20, ISG20L2, ISL2, ISLR, ISLR2, ISOC1, ISOC2, IST1, ISY1,
ISY1-RAB43, ISYNA1, ITCH, ITGA1, ITGA3, ITGA6, ITGA7, ITGB4, ITGB5, ITGB8, ITGBL1, ITIH5, ITLN2, ITM2A, ITM2B, ITM2C, ITPA, ITPK1, ITPKA, ITPKB, ITPR1, ITPRID2, ITPRIP, ITSN1, ITSN2,
IVD, IVNS1ABP, IWS1, IZUMO1, IZUMO4, J3KTN4_HUMAN, J3QL51_HUMAN, JADE1, JAG1, JAG2, JAK1, JAK2, JAK3, JAKMIP1, JAKMIP2, JAKMIP3, JAM2, JAM3, JAML, JAZF1, JCAD, JKAMP, JMJD1C, JMJD6, JMJD7,
JMY, JPH3, JPH4, JPT1, JPT2, JTB, KALRN, KANSL1, KANSL1L, KANSL3, KARS1, KASH5, KAT14, KAT2A, KAT6B, KAT7, KAT8, KATNA1, KATNAL1, KATNBL1, KATNIP, KAZN, KBTBD8, KCNA1, KCNA2,
KCNA3, KCNA4, KCNA6, KCNAB1, KCNAB2, KCNAB3, KCNB1, KCNB2, KCNC2, KCNC3, KCNC4, KCND1, KCND2, KCND3, KCNE1, KCNE4, KCNE5, KCNF1, KCNG1, KCNG3, KCNG4, KCNH1, KCNH2, KCNH3, KCNH4,
KCNH5, KCNH6, KCNH7, KCNH8, KCNIP1, KCNIP2, KCNIP3, KCNIP4, KCNJ1, KCNJ10, KCNJ12, KCNJ13, KCNJ2, KCNJ3, KCNJ4, KCNJ5, KCNJ5-AS1, KCNJ6, KCNJ8, KCNK1, KCNK10, KCNK13, KCNK15, KCNK2, KCNK4,
KCNK5, KCNK6, KCNK7, KCNK9, KCNMA1, KCNMB1, KCNMB3, KCNMB4, KCNN2, KCNQ2, KCNQ3, KCNQ4, KCNQ5, KCNS1, KCNS2, KCNS3, KCNT1, KCNV1, KCNV2, KCTD1, KCTD10, KCTD12, KCTD13, KCTD14, KCTD15,
KCTD16, KCTD17, KCTD18, KCTD20, KCTD21, KCTD3, KCTD4, KCTD7, KCTD8, KDELR2, KDM1A, KDM1B, KDM2A, KDM2B, KDM3A, KDM3B, KDM4A, KDM4B, KDM4C, KDM4D, KDM5A, KDM5C, KDM6A, KDM6B, KDM8,
KDSR, KEAP1, KEL, KHDC1, KHDC4, KHDRBS2, KHDRBS3, KHNYN, KHSRP, KIAA0319, KIAA0319L, KIAA0513, KIAA0586, KIAA0753, KIAA1191, KIAA1549, KIAA1549L, KIAA1586, KIAA2013, KIDINS220, KIF12, KIF13A, KIF13B, KIF15, KIF16B,
KIF17, KIF19, KIF1A, KIF1B, KIF1C, KIF20A, KIF21A, KIF21B, KIF22, KIF24, KIF26A, KIF26B, KIF2A, KIF2B, KIF3A, KIF3B, KIF4A, KIF5A, KIF6, KIFAP3, KIFBP, KIFC2, KIFC3, KIRREL2, KIRREL3,
KISS1R, KIT, KITLG, KL, KLC1, KLC3, KLC4, KLF10, KLF12, KLF17, KLF3, KLF4, KLF5, KLF6, KLF7, KLF8, KLHDC1, KLHDC2, KLHDC3, KLHDC8B, KLHL1, KLHL13, KLHL14, KLHL15, KLHL2,
KLHL20, KLHL21, KLHL22, KLHL25, KLHL3, KLHL34, KLHL4, KLHL40, KLHL42, KLHL5, KLHL7, KLHL8, KLHL9, KLK1, KLK11, KLK15, KLK6, KLK7, KLK8, KLRG2, KMT2A, KMT2C, KNCN, KNDC1, KNL1,
KPNA3, KPNA4, KPNB1, KRABD1, KRABD4, KRAS, KREMEN1, KREMEN2, KRIT1, KRT1, KRT12, KRT13, KRT14, KRT15, KRT17, KRT222, KRT3, KRT33A, KRT35, KRT38, KRT39, KRT4, KRT40, KRT5, KRT6A,
KRT71, KRT72, KRT73, KRT74, KRT76, KRT78, KRT80, KRT81, KRT83, KRT84, KRTAP1-1, KRTAP1-3, KRTAP1-5, KRTAP10-1, KRTAP10-10, KRTAP10-2, KRTAP10-3, KRTAP10-5, KRTAP10-7, KRTAP10-9, KRTAP11-1, KRTAP12-1, KRTAP12-2, KRTAP13-1, KRTAP17-1,
KRTAP19-1, KRTAP2-1, KRTAP2-2, KRTAP2-3, KRTAP2-4, KRTAP22-1, KRTAP24-1, KRTAP26-1, KRTAP3-1, KRTAP3-2, KRTAP3-3, KRTAP4-1, KRTAP4-11, KRTAP4-12, KRTAP4-2, KRTAP4-3, KRTAP4-4, KRTAP4-5, KRTAP4-6, KRTAP4-7, KRTAP4-8, KRTAP4-9, KRTAP5-2, KRTAP5-3, KRTAP5-5,
KRTAP5-7, KRTAP5-9, KRTAP8-1, KRTAP9-2, KRTAP9-3, KRTAP9-4, KRTAP9-8, KRTAP9-9, KRTCAP2, KSR1, KTN1, KY, KYAT1, L1CAM, L3MBTL1, L3MBTL2, L3MBTL3, LACRT, LACTB, LACTB2, LALBA, LAMA5, LAMB3, LAMC2, LAMP1,
LAMP5, LAMTOR3, LAMTOR4, LANCL1, LANCL3, LAP3, LAPTM4B, LARGE1, LARGE2, LARP1, LARP1B, LARP4, LARP4B, LARP6, LARP7, LARS1, LASP1, LAYN, LBH, LBR, LCAT, LCE3D, LCLAT1, LCMT1, LCMT2,
LCN1, LCN15, LCOR, LCORL, LCP1, LDAF1, LDAH, LDB1, LDB2, LDHAL6A, LDHB, LDHC, LDLR, LDLRAD2, LDLRAD3, LDLRAD4, LDLRAP1, LDOC1, LEF1, LEMD2, LEPR, LEPROTL1, LETM1, LETMD1, LGALS1,
LGALS12, LGALS14, LGALS3, LGALS7, LGALS7B, LGALS8, LGALSL, LGI1, LGI2, LGI3, LGI4, LGR4, LGSN, LHB, LHFPL1, LHFPL2, LHFPL3, LHFPL5, LHFPL6, LHPP, LHX1, LHX2, LHX6, LIG1, LIG4,
LILRB4, LIM2, LIMA1, LIMCH1, LIMD1, LIMD2, LIMS1, LIMS2, LIMS3, LIMS4, LIN37, LIN52, LIN54, LIN7A, LIN7B, LINC00862, LINC03122, LINGO1, LINGO2, LIX1, LLGL1, LLGL2, LLPH, LMAN1, LMAN2,
LMAN2L, LMBR1, LMBR1L, LMBRD1, LMCD1, LMNA, LMNB1, LMNTD1, LMNTD2, LMO1, LMO2, LMO3, LMO4, LMO7, LMOD3, LMTK1, LMTK2, LMTK3, LNPEP, LNPK, LNX1, LOC440335, LONP1, LONP2, LONRF1,
LONRF2, LOXHD1, LOXL1, LOXL4, LPAR1, LPAR4, LPAR5, LPAR6, LPCAT1, LPCAT4, LPIN1, LPL, LPO, LRATD2, LRCH3, LRFN1, LRFN2, LRFN4, LRFN5, LRGUK, LRIG2, LRIT1, LRIT2, LRIT3, LRP10,
LRP11, LRP12, LRP2BP, LRP3, LRP4, LRP6, LRP8, LRPAP1, LRPPRC, LRRC15, LRRC24, LRRC26, LRRC37A3, LRRC38, LRRC3B, LRRC41, LRRC47, LRRC49, LRRC4B, LRRC4C, LRRC55, LRRC57, LRRC59, LRRC7, LRRC70,
LRRC8A, LRRC8B, LRRC8E, LRRCC1, LRRD1, LRRK2, LRRN1, LRRN2, LRRN3, LRRN4, LRRN4CL, LRRTM1, LRRTM2, LRRTM3, LRSAM1, LRTM1, LRTM2, LRTOMT, LRWD1, LSM1, LSM10, LSM11, LSM14A, LSM4, LSM5,
LSP1, LSR, LSS, LTA4H, LTAP1, LTBP1, LTC4S, LTK, LTN1, LUC7L2, LUC7L3, LUM, LURAP1, LXN, LY6D, LY6E, LY6H, LY6K, LYN, LYPD1, LYPD2, LYPD5, LYPD6, LYPD6B, LYPLA1,
LYRM1, LYRM7, LYSET, LYSMD3, LYSMD4, LZIC, LZTR1, LZTS1, LZTS2, MAB21L1, MAB21L2, MACC1, MACF1, MACIR, MACO1, MACROD1, MAD1L1, MAD2L1, MAD2L1BP, MAD2L2, MADCAM1, MAF1, MAFB, MAG, MAGEE1,
MAGEH1, MAGEL2, MAGI1, MAGI2, MAGI3, MAGOHB, MAGT1, MAK, MAK16, MAL, MALSU1, MAML2, MAML3, MAMLD1, MAMSTR, MAN1A2, MAN1B1, MAN1C1, MAN2A2, MAN2B2, MAN2C1, MANEAL, MANF, MAOA, MAP10,
MAP1A, MAP1B, MAP1LC3A, MAP1LC3B, MAP1LC3B2, MAP1S, MAP2, MAP2K3, MAP2K4, MAP2K5, MAP2K7, MAP3K10, MAP3K11, MAP3K13, MAP3K19, MAP3K2, MAP3K3, MAP3K4, MAP3K5, MAP3K6, MAP3K7CL, MAP3K8, MAP4, MAP4K4, MAP6,
MAP7, MAP7D1, MAP7D2, MAP7D3, MAP9, MAPDA, MAPK10, MAPK11, MAPK13, MAPK15, MAPK7, MAPK8, MAPK8IP1, MAPK8IP2, MAPK8IP3, MAPK9, MAPKAP1, MAPKAPK5, MAPKBP1, MAPRE1, MAPRE2, MAPRE3, MAPT, MARCHF1, MARCHF2,
MARCHF3, MARCHF4, MARCHF6, MARCHF9, MARCKS, MARCKSL1, MARF1, MARK4, MARS1, MARS2, MARVELD1, MARVELD2, MASP1, MAST1, MAST3, MAST4, MAT2B, MATK, MATN2, MATR3, MAU2, MAVS, MAX, MB21D2, MBD3,
MBD4, MBD5, MBD6, MBLAC1, MBLAC2, MBNL1, MBNL2, MBOAT1, MBOAT2, MBP, MBTD1, MC4R, MCAT, MCC, MCEMP1, MCF2, MCF2L, MCF2L2, MCFD2, MCHR1, MCHR2, MCL1, MCM2, MCM3AP, MCM6,
MCM7, MCM9, MCOLN1, MCTP1, MCTP2, MCTS1, MCU, MDFI, MDGA1, MDGA2, MDH1, MDH1B, MDK, MDM2, MDM4, MDN1, MDP1, ME3, MEA1, MEAF6, MEAK7, MECR, MED12, MED12L, MED13,
MED13L, MED15, MED19, MED21, MED22, MED23, MED24, MED25, MED29, MED30, MED4, MED9, MEF2A, MEF2B, MEF2C, MEF2D, MEGF10, MEGF11, MEGF6, MEGF8, MEGF9, MEIOB, MEIS2, MEIS3, MEPCE,
MET, METAP1D, METAP2, METTL1, METTL13, METTL14, METTL15, METTL18, METTL21A, METTL22, METTL24, METTL25B, METTL2A, METTL2B, METTL4, METTL5, METTL6, MEX3B, MEX3D, MFAP3L, MFAP5, MFGE8, MFN1, MFN2, MFRP,
MFSD1, MFSD11, MFSD12, MFSD2A, MFSD6, MFSD8, MGA, MGARP, MGAT2, MGAT3, MGAT5B, MGLL, MGP, MGRN1, MGST1, MGST3, MIA2, MIA3, MIB1, MIB2, MICAL1, MICAL2, MICAL3, MICALL1, MICALL2,
MICOS13, MICU1, MICU2, MICU3, MID1, MID2, MIDEAS, MIEF1, MIEN1, MIER1, MIER2, MIF, MIGA1, MIGA2, MINAR1, MINDY1, MINDY2, MINDY3, MINK1, MINPP1, MIOS, MIPOL1, MIR9-1HG, MIS18A, MIS18BP1,
MISO1, MISP, MITD1, MITF, MIXL1, MKKS, MKLN1, MKNK2, MKRN1, MKRN2, MKX, MLANA, MLC1, MLF1, MLF2, MLH1, MLH3, MLIP, MLL4_HUMAN, MLLT11, MLLT3, MLN, MLPH, MLX, MLXIP,
MLYCD, MMAA, MMACHC, MMADHC, MMD, MMD2, MME, MMGT1, MMP14, MMP15, MMP16, MMP2, MMP20, MMP24, MMS19, MN1, MND1, MNMIP1, MNT, MOAP1, MOB1B, MOB2, MOB4, MOBP, MOG,
MOGS, MOK, MON1A, MON1B, MON2, MORC2, MORF4L1, MOSPD1, MOSPD2, MOSPD3, MOV10, MOV10L1, MOXD1, MPC2, MPDZ, MPEG1, MPHOSPH10, MPHOSPH6, MPHOSPH9, MPI, MPND, MPP1, MPP2, MPP3, MPP4,
MPP7, MPPED1, MPPED2, MPST, MPV17L2, MPZL2, MPZL3, MR1, MRAP, MRAP2, MRAS, MRC2, MRE11, MRFAP1, MRFAP1L1, MRGPRF, MRGPRX2, MRGPRX3, MRI1, MRM3, MRO, MROH7, MRPL10, MRPL11, MRPL13,
MRPL15, MRPL18, MRPL22, MRPL27, MRPL30, MRPL33, MRPL36, MRPL42, MRPL43, MRPL45, MRPL46, MRPL50, MRPL51, MRPL52, MRPL55, MRPL57, MRPL58, MRPS10, MRPS12, MRPS17, MRPS18C, MRPS2, MRPS21, MRPS22, MRPS23,
MRPS25, MRPS27, MRPS28, MRPS34, MRPS5, MRPS6, MRPS7, MRRF, MRTFA, MRTFB, MS4A15, MS4A5, MS4A8, MSANTD4, MSH6, MSI1, MSL2, MSL3, MSMO1, MSRA, MSRB2, MSS51, MST1L, MSTO1, MSX2,
MT1F, MT1H, MT2A, MT3, MTA1, MTA2, MTA3, MTAP, MTARC1, MTCH1, MTCH2, MTCL1, MTCL2, MTDH, MTERF1, MTERF2, MTF2, MTFMT, MTFP1, MTFR1L, MTG2, MTHFD1, MTHFD1L, MTHFD2, MTHFR,
MTHFS, MTHFSD, MTMR1, MTMR14, MTMR2, MTMR3, MTMR4, MTMR6, MTMR7, MTMR9, MTNR1A, MTNR1B, MTOR, MTPAP, MTRES1, MTREX, MTRF1, MTRF1L, MTRFR, MTRNR2L2, MTSS1, MTURN, MTUS1, MTUS2, MTX3,
MUC20, MUC5AC, MUC5B, MUC7, MUL1, MUM1, MUS81, MUSTN1, MVB12B, MVP, MX2, MXD1, MXI1, MXRA5, MXRA8, MYADM, MYADML2, MYBBP1A, MYBL2, MYBPC1, MYCBP, MYCL, MYCN, MYCT1, MYEF2,
MYH10, MYH11, MYH13, MYH14, MYH15, MYH2, MYH7B, MYL11, MYL12B, MYL6, MYL6B, MYLIP, MYLK, MYLK3, MYNN, MYO10, MYO15A, MYO15B, MYO16, MYO18A, MYO19, MYO1C, MYO1D, MYO1F, MYO1H,
MYO3A, MYO5A, MYO5B, MYO6, MYO7A, MYO9A, MYOC, MYOF, MYOG, MYOM3, MYORG, MYRF, MYRFL, MYRIP, MYSM1, MYT1, MYT1L, MYZAP, MZT2B, N4BP1, N4BP2, N4BP3, NAA15, NAA20, NAA25,
NAA35, NAA38, NAA40, NAA60, NAB1, NACA, NACA2, NACAD, NACC1, NADK, NADK2, NADSYN1, NAE1, NAF1, NAGK, NAGPA, NAIP, NALCN, NALF1, NANP, NAP1L1, NAP1L2, NAP1L3, NAP1L4, NAP1L5,
NAP1L6P, NAPA, NAPB, NAPEPLD, NAPG, NARS1, NARS2, NASP, NAT10, NAT16, NAT9, NAV1, NAV2, NAV3, NAXD, NAXE, NBAS, NBEA, NBEAL1, NBEAL2, NBL1, NBN, NBPF11, NBPF12, NBPF3,
NBPF4, NCALD, NCAM1, NCAM2, NCAPD3, NCAPH2, NCBP1, NCBP2, NCBP3, NCDN, NCEH1, NCKAP1, NCKIPSD, NCLN, NCMAP, NCOA3, NCOA5, NCOA6, NCOA7, NCOR1, NCOR2, NCR3LG1, NCS1, NDC1, NDC80,
NDEL1, NDFIP1, NDFIP2, NDNF, NDOR1, NDP, NDRG1, NDRG2, NDRG4, NDST2, NDST3, NDST4, NDUFA1, NDUFA13, NDUFA5, NDUFA8, NDUFAF2, NDUFAF4, NDUFAF5, NDUFAF6, NDUFB1, NDUFB11, NDUFB4, NDUFB5, NDUFB6,
NDUFB7, NDUFB8, NDUFB9, NDUFC1, NDUFS1, NDUFS3, NDUFS7, NDUFV1, NDUFV3, NEBL, NECAB1, NECAB2, NECAB3, NECAP1, NECAP2, NECTIN1, NECTIN2, NECTIN3, NEDD1, NEDD4, NEDD4L, NEDD9, NEFH, NEFM, NEGR1,
NEIL2, NEK1, NEK2, NEK4, NEK6, NEK8, NEK9, NELFA, NELFB, NELFE, NELL1, NELL2, NEMF, NEMP1, NENF, NEO1, NET1, NETO1, NETO2, NEU3, NEURL1, NEURL2, NEURL4, NEUROD1, NEUROD2,
NEUROD4, NEUROD6, NEUROG1, NEUROG2, NEXMIF, NFASC, NFAT5, NFATC1, NFATC2IP, NFE2L1, NFE2L2, NFIA, NFIB, NFIC, NFIX, NFKB1, NFKBIA, NFKBIE, NFKBIZ, NFRKB, NFU1, NFX1, NFXL1, NFYC, NGB,
NGDN, NGEF, NGF, NGFR, NGLY1, NGRN, NHERF1, NHERF2, NHLH1, NHLH2, NID1, NIF3L1, NIFK, NIM1K, NIN, NINJ2, NINL, NIP7, NIPA1, NIPAL1, NIPAL3, NIPAL4, NIPBL, NIPSNAP3A, NISCH,
NIT1, NKAIN1, NKAIN2, NKAIN4, NKD1, NKIRAS1, NKIRAS2, NKPD1, NKRF, NKX2-2, NKX2-8, NKX6-2, NKX6-3, NLE1, NLGN1, NLGN2, NLGN3, NLGN4X, NLGN4Y, NLK, NLN, NLRC4, NLRC5, NLRP1, NLRP3,
NLRX1, NMB, NME1, NME2, NME3, NME5, NME6, NME7, NME8, NME9, NMNAT1, NMNAT2, NMNAT3, NMRK1, NMS, NMT1, NMU, NNAT, NNMT, NOAZFP, NOC2L, NOC4L, NODAL, NOG, NOL10,
NOL11, NOL3, NOL4, NOL6, NOL9, NOP14, NOP2, NOP56, NOP58, NOP9, NOS1, NOS1AP, NOS2, NOS3, NOSIP, NOTCH1, NOTCH2NLA, NOTO, NOVA1, NOVA2, NOXA1, NPAS1, NPAS3, NPAS4, NPAT,
NPC1, NPC2, NPDC1, NPEPL1, NPEPPS, NPFFR2, NPHP3, NPHP4, NPL, NPLOC4, NPM1, NPM2, NPNT, NPPC, NPR1, NPR2, NPR3, NPSR1, NPTN, NPTX1, NPTX2, NPVF, NPY, NPY1R, NPY2R,
NPY5R, NQO1, NQO2, NR1D2, NR1H2, NR1H3, NR1I3, NR2C1, NR2E1, NR2F2, NR4A1, NR4A2, NR4A3, NRARP, NRAS, NRBF2, NRBP1, NRBP2, NRCAM, NREP, NRG1, NRG2, NRG3, NRGN, NRIP2,
NRL, NRN1, NRP2, NRSN1, NRSN2, NRXN1, NRXN2, NRXN3, NSD2, NSD3, NSDHL, NSF, NSFL1C, NSMAF, NSMCE3, NSMF, NSRP1, NSUN3, NSUN4, NSUN7, NT5C, NT5C2, NT5C3A, NT5DC1, NT5DC2,
NT5DC4, NT5M, NTAQ1, NTF3, NTMT1, NTN1, NTN4, NTNG1, NTPCR, NTRK1, NTRK2, NTRK3, NTS, NTSR1, NTSR2, NUAK1, NUB1, NUBP1, NUBP2, NUCKS1, NUCLEOLIN, NUDC, NUDCD1, NUDT12, NUDT16,
NUDT18, NUDT21, NUDT3, NUDT4, NUDT7, NUDT8, NUDT9, NUFIP2, NUMB, NUMBL, NUP153, NUP155, NUP210, NUP214, NUP54, NUP58, NUP62, NUP93, NUPR1, NUTF2, NVL, NWD1, NXF1, NXF2, NXF2B,
NXF3, NXF5, NXN, NXNL1, NXNL2, NXPE3, NXPH1, NXPH3, NXPH4, NYAP1, NYAP2, NYNRIN, NYX, OAF, OAS1, OAS3, OASL, OAT, OAZ1, OBI1, OBSCN, OBSL1, OCIAD1, OCLM, OCLN,
OCRL, ODAD2, ODAD3, ODF2, ODF2L, ODR4, OGA, OGDHL, OGFOD1, OGFOD2, OGG1, OGN, OGT, OIT3, OLA1, OLAH, OLFM1, OLFM2, OLFM3, OLFML2A, OLFML2B, OLIG1, OLIG2, OLR1, OMA1,
OMD, OMG, OPA1, OPA3, OPALIN, OPCML, OPHN1, OPN1LW, OPN1MW2, OPN1SW, OPN4, OPRD1, OPRK1, OPRL1, OPRM1, OPRPN, OPTC, OPTN, OR10A4, OR10A5, OR10AD1, OR10J1, OR12D2, OR13A1, OR13J1,
OR2A7, OR2C1, OR2G3, OR2L13, OR2L2, OR2S2, OR2W3, OR51B5, OR52B2, OR5C1, OR5P2, OR5P3, OR6A2, OR7A5, OR8B8, OR8D1, OR8D2, ORAI2, ORC3, ORC4, ORMDL1, ORMDL2, ORMDL3, OS9, OSBP2,
OSBPL2, OSBPL3, OSBPL5, OSBPL6, OSBPL7, OSBPL8, OSBPL9, OSCP1, OSGEP, OSGEPL1, OSR1, OSTC, OTC, OTOF, OTOR, OTOS, OTP, OTUB2, OTUD3, OTUD4, OTUD5, OTUD6B, OTUD7A, OTUD7B, OTX1,
OTX2, OVOL1, OXCT1, OXNAD1, P14, P2RX2, P2RX3, P2RX4, P2RX5, P2RX6, P2RX7, P2RY1, P2RY11, P2RY12, P2RY13, P2RY6, P3H2, P3H3, P3H4, P4HA1, P4HA2, P4HB, P4HTM, PA2G4, PAAF1,
PABPC1L2A, PABPC5, PABPN1, PACC1, PACS1, PACS2, PACSIN1, PACSIN2, PADI2, PADI3, PADI4, PAFAH1B1, PAFAH1B2, PAFAH2, PAG1, PAGR1, PAICS, PAIP2, PAIP2B, PAK1, PAK3, PAK4, PAK5, PAK6, PALD1,
PALLD, PALM, PALM2AKAP2, PALS1, PALS2, PAM, PAN2, PANK1, PANK2, PANK4, PANX2, PAOX, PAPLN, PAPOLA, PAPOLG, PAPSS1, PAQR4, PAQR6, PAQR8, PARD6A, PARG, PARK7, PARM1, PARN, PARP1,
PARP11, PARP14, PARP16, PARP2, PARP3, PARP9, PARS2, PARVA, PARVB, PARVG, PASK, PATE1, PATL1, PAX5, PAX6, PAXBP1, PAXIP1, PAXX, PBK, PBX1, PCBP1, PCBP2, PCBP3, PCBP4, PCCA,
PCCB, PCDH1, PCDH10, PCDH11X, PCDH11Y, PCDH15, PCDH17, PCDH18, PCDH19, PCDH20, PCDH8, PCDH9, PCDHA1, PCDHA10, PCDHA11, PCDHA12, PCDHA13, PCDHA2, PCDHA3, PCDHA4, PCDHA5, PCDHA6, PCDHA7, PCDHA8, PCDHA9,
PCDHAC1, PCDHAC2, PCDHB1, PCDHB10, PCDHB11, PCDHB12, PCDHB15, PCDHB16, PCDHB3, PCDHB6, PCDHB7, PCDHGA1, PCDHGA10, PCDHGA11, PCDHGA12, PCDHGA2, PCDHGA3, PCDHGA4, PCDHGA5, PCDHGA6, PCDHGA7, PCDHGA8, PCDHGA9, PCDHGB1, PCDHGB2,
PCDHGB3, PCDHGB4, PCDHGB6, PCDHGB7, PCDHGC3, PCDHGC4, PCDHGC5, PCF11, PCGF5, PCGF6, PCID2, PCLAF, PCLO, PCM1, PCMT1, PCMTD2, PCNP, PCNT, PCNX1, PCNX2, PCNX4, PCOLCE, PCP4, PCSK1N, PCSK2,
PCSK5, PCSK6, PCSK7, PCSK9, PCYOX1, PCYT1A, PCYT1B, PDAP1, PDC, PDCD11, PDCD1LG2, PDCD2, PDCD4, PDCD5, PDCD6, PDCD6IP, PDCL, PDCL3, PDE10A, PDE1A, PDE1B, PDE2A, PDE4A, PDE4B, PDE4C,
PDE4D, PDE4DIP, PDE5A, PDE6A, PDE6B, PDE6C, PDE6G, PDE6H, PDE7B, PDE8A, PDE8B, PDE9A, PDGFB, PDGFC, PDGFD, PDGFRA, PDGFRB, PDGFRL, PDHA1, PDHB, PDHX, PDIA2, PDIA3, PDIA6, PDIK1L,
PDILT, PDK2, PDLIM2, PDLIM4, PDLIM7, PDP1, PDP2, PDPK1, PDPN, PDPR, PDRG1, PDS5A, PDSS1, PDXDC1, PDXK, PDXP, PDYN, PDZD11, PDZD2, PDZD4, PDZD7, PDZRN3, PDZRN4, PEA15, PEBP1,
PEG10, PEG3, PELI3, PELO, PELP1, PEMT, PENK, PEPD, PER1, PER2, PERM1, PERP, PEX1, PEX10, PEX12, PEX14, PEX19, PEX26, PEX5, PEX5L, PEX7, PFAS, PFDN5, PFKFB2, PFKFB3,
PFKM, PFKP, PFN1, PFN2, PGA3, PGA4, PGA5, PGAM1, PGAP3, PGAP4, PGBD1, PGBD5, PGK1, PGK2, PGLS, PGM1, PGM2L1, PGPEP1, PGRMC1, PGRMC2, PGS1, PHACTR1, PHACTR2, PHACTR3, PHACTR4,
PHB1, PHC2, PHC3, PHETA1, PHEX, PHF13, PHF14, PHF2, PHF20, PHF20L1, PHF21A, PHF21B, PHF23, PHF24, PHF3, PHF6, PHF8, PHGDH, PHIP, PHKA1, PHKA2, PHKG1, PHKG2, PHLDA1, PHLDA3,
PHLDB1, PHLPP1, PHLPP2, PHOSPHO1, PHOSPHO2, PHOX2A, PHOX2B, PHPT1, PHRF1, PHTF2, PHYH, PHYHD1, PHYHIP, PHYHIPL, PHYKPL, PI15, PI16, PI3, PI4K2A, PI4K2B, PI4KA, PI4KB, PIANP, PIAS1, PIAS2,
PIAS4, PIBF1, PICALM, PID1, PIDD1, PIF1, PIGA, PIGG, PIGH, PIGK, PIGM, PIGO, PIGP, PIGT, PIGU, PIGW, PIGX, PIH1D1, PIK3AP1, PIK3IP1, PIK3R1, PIK3R2, PIK3R3, PIKFYVE, PIN4,
PINLYP, PIP4K2A, PIP4K2B, PIP4P1, PIP4P2, PIP5K1A, PIP5K1B, PIP5K1C, PIP5KL1, PIRT, PISD, PITHD1, PITPNA, PITPNB, PITPNC1, PITPNM1, PITPNM2, PITPNM3, PITRM1, PITX2, PITX3, PIWIL4, PJA1, PJA2, PKD1L2,
PKD2L1, PKIB, PKM, PKMYT1, PKN1, PKNOX2, PKP2, PKP3, PKP4, PLA1A, PLA2G15, PLA2G2A, PLA2G3, PLA2G4B, PLA2G4C, PLA2G4D, PLA2G4E, PLA2G5, PLA2G6, PLA2R1, PLAA, PLAAT3, PLAG1, PLAGL1, PLAT,
PLB1, PLCB1, PLCB4, PLCD1, PLCD3, PLCD4, PLCE1, PLCG1, PLCH1, PLCH2, PLCL1, PLCL2, PLD1, PLD2, PLD3, PLD5, PLD6, PLEKHA3, PLEKHA4, PLEKHA5, PLEKHA7, PLEKHA8, PLEKHB1, PLEKHB2, PLEKHF1,
PLEKHG1, PLEKHG3, PLEKHG4, PLEKHG4B, PLEKHG5, PLEKHG6, PLEKHH1, PLEKHH2, PLEKHH3, PLEKHM1, PLEKHM2, PLEKHM3, PLGRKT, PLIN1, PLIN4, PLK3, PLK5, PLLP, PLP1, PLPBP, PLPP1, PLPP3, PLPP4, PLPP7, PLPPR3,
PLS1, PLS3, PLSCR3, PLSCR4, PLTP, PLXDC1, PLXNA2, PLXNA3, PLXNA4, PLXNB1, PLXNB2, PLXNB3, PLXNC1, PLXND1, PM20D2, PMCH, PMF1, PML, PMM1, PMP2, PMS2, PNCK, PNISR, PNKD, PNLDC1,
PNMA1, PNMA2, PNMA3, PNMA5, PNMT, PNN, PNO1, PNOC, PNP, PNPLA2, PNPLA3, PNPLA4, PNPLA5, PNPLA6, PNPLA7, PNPLA8, PNPO, POC5, PODN, PODXL2, POF1B, POFUT1, POFUT2, POFUT3, POGK,
POGLUT1, POGZ, POLD2, POLDIP3, POLG, POLG2, POLI, POLK, POLM, POLN, POLR1C, POLR1D, POLR2A, POLR2B, POLR2C, POLR2G, POLR2I, POLR2J, POLR2L, POLR2M, POLR3B, POLR3E, POLR3F, POLR3G, POLR3GL,
POLR3H, POLR3K, POM121, POMC, POMGNT1, POMGNT2, POMP, POMT1, POMT2, PON1, PON2, POP1, POP4, POPDC3, PORCN, POSTN, POU1F1, POU2F3, POU3F2, POU3F3, POU3F4, POU4F1, POU4F2, POU6F1, POU6F2,
PPA1, PPA2, PPAN, PPARA, PPARD, PPARGC1A, PPARGC1B, PPCDC, PPCS, PPDPF, PPEF1, PPEF2, PPFIA1, PPFIA2, PPFIA3, PPFIA4, PPFIBP1, PPFIBP2, PPHLN1, PPIA, PPIB, PPID, PPIE, PPIH, PPIL1,
PPIL2, PPIL3, PPIL4, PPIP5K1, PPIP5K2, PPL, PPM1B, PPM1D, PPM1E, PPM1F, PPM1H, PPM1J, PPM1K, PPM1L, PPM1N, PPME1, PPP1CA, PPP1CB, PPP1R12A, PPP1R12B, PPP1R13B, PPP1R15A, PPP1R15B, PPP1R16B, PPP1R17,
PPP1R1A, PPP1R1B, PPP1R21, PPP1R26, PPP1R27, PPP1R37, PPP1R3C, PPP1R3D, PPP1R3F, PPP1R7, PPP1R9A, PPP2R1A, PPP2R1B, PPP2R2A, PPP2R2B, PPP2R2C, PPP2R2D, PPP2R3A, PPP2R3B, PPP2R3C, PPP2R5A, PPP2R5B, PPP2R5C, PPP2R5D, PPP2R5E,
PPP3CA, PPP3CC, PPP3R1, PPP4R1, PPP4R2, PPP4R3A, PPP4R3B, PPP4R4, PPP5C, PPP6C, PPP6R1, PPP6R2, PPP6R3, PPRC1, PPT1, PPT2, PPTC7, PQBP1, PRAF2, PRAME, PRB4, PRCC, PRCD, PRCP, PRDM10,
PRDM11, PRDM16, PRDM2, PRDM5, PRDM8, PRDX1, PRDX2, PRDX3, PRDX4, PRDX5, PRDX6, PREB, PRECSIT, PRELID1, PRELID2, PRELID3A, PRELID3B, PREPL, PREX1, PREX2, PRH1, PRH2, PRICKLE1, PRICKLE4, PRIP1_HUMAN,
PRKAA1, PRKAB1, PRKACA, PRKACB, PRKACG, PRKAG2, PRKAR1B, PRKAR2A, PRKAR2B, PRKCB, PRKCD, PRKCG, PRKCH, PRKCQ, PRKCZ, PRKDC, PRKN, PRKRA, PRKRIP1, PRKX, PRLH, PRM2, PRMT1, PRMT2, PRMT2IP,
PRMT3, PRMT6, PRMT7, PRMT8, PRMT9, PRND, PRNP, PRODH, PROKR2, PROM2, PRORP, PROX1, PRP4K, PRPF18, PRPF38A, PRPF40A, PRPF40B, PRPH, PRPH2, PRPS1, PRPSAP1, PRPSAP2, PRR11, PRR12, PRR13,
PRR16, PRR27, PRR4, PRR5L, PRRC2B, PRRC2C, PRRG1, PRRT2, PRRT3, PRSS1, PRSS12, PRSS22, PRSS3, PRSS33, PRSS35, PRSS36, PRSS55, PRSS58, PRTFDC1, PRUNE1, PRUNE2, PRX, PRXL2B, PSAP, PSAPL1,
PSD, PSD2, PSD3, PSD4, PSEN1, PSEN2, PSENEN, PSIP1, PSMA1, PSMA2, PSMA4, PSMA6, PSMA7, PSMB1, PSMB2, PSMB3, PSMB4, PSMB5, PSMB6, PSMC1, PSMC2, PSMC3, PSMC5, PSMC6, PSMD10,
PSMD12, PSMD13, PSMD14, PSMD3, PSMD4, PSMD6, PSMD9, PSME3, PSME3IP1, PSME4, PSMG1, PSRC1, PSTK, PSTPIP1, PTAFR, PTBP2, PTCD1, PTCD3, PTCH1, PTCHD1, PTCHD4, PTDSS1, PTDSS2, PTER, PTGDR,
PTGDS, PTGER4, PTGES2, PTGES3, PTGES3L-AARSD1, PTGFR, PTGFRN, PTGIS, PTGR1, PTGR2, PTGS1, PTH1R, PTH2, PTH2R, PTHLH, PTK2, PTK2B, PTK7, PTN, PTOV1, PTP4A1, PTP4A2, PTP4A3, PTPDC1, PTPN1,
PTPN11, PTPN12, PTPN13, PTPN18, PTPN2, PTPN23, PTPN3, PTPN4, PTPN5, PTPN7, PTPRA, PTPRE, PTPRF, PTPRG, PTPRK, PTPRN, PTPRN2, PTPRO, PTPRR, PTPRS, PTPRT, PTPRU, PTPRZ1, PTS, PTX3,
PUDP, PUF60, PUM1, PUM2, PUS10, PUS7, PUS7L, PVALB, PWP2, PWWP3B, PXDC1, PXMP2, PXMP4, PXN, PYCR1, PYCR3, PYDC1, PYGB, PYGL, PYGM, PYGO1, PYGO2, PYROXD1, PYY, Q02387_HUMAN

Identifier: BTO:0000282
Parent terms: part of whole body
Child terms with annotated genes: head muscle (1); brain (8403); meninx (1); ear (17); eye (1229); nose (8); mouth (561); scalp (58); craniofacial region (11)
